# PMC9010535-Table 1.XLS-lipid Metabolism-Related genes-FLT3 FLT3

Organism: Homo sapiens
Source: Enrichr library Rummagene kinases
Set type: gene sets mined from supplementary tables of open-access papers
Resource: https://rummagene.com/

Genes (94):
- NKX2-1 (NK2 homeobox 1)
- PLAA (phospholipase A2 activating protein)
- PIGK (phosphatidylinositol glycan anchor biosynthesis class K)
- PIGZ (phosphatidylinositol glycan anchor biosynthesis class Z (Gwada blood group))
- PIGH (phosphatidylinositol glycan anchor biosynthesis class H)
- PGAP1 (post-GPI attachment to proteins inositol deacylase 1)
- PCSK9 (proprotein convertase subtilisin/kexin type 9)
- GPX4 (glutathione peroxidase 4)
- PGAP4 (post-GPI attachment to proteins GalNAc transferase 4)
- MTMR11 (myotubularin related protein 11)
- PIGV (phosphatidylinositol glycan anchor biosynthesis class V)
- GPLD1 (glycosylphosphatidylinositol specific phospholipase D1)
- NAPEPLD (N-acyl phosphatidylethanolamine phospholipase D)
- PIGX (phosphatidylinositol glycan anchor biosynthesis class X)
- IMPA2 (inositol monophosphatase 2)
- PGAP2 (post-GPI attachment to proteins 2)
- ISYNA1 (inositol-3-phosphate synthase 1)
- PIP4P2 (phosphatidylinositol-4,5-bisphosphate 4-phosphatase 2)
- PIGA (phosphatidylinositol glycan anchor biosynthesis class A)
- KIT (KIT proto-oncogene, receptor tyrosine kinase)
- PLCH2 (phospholipase C eta 2)
- PIP5KL1 (phosphatidylinositol-4-phosphate 5-kinase like 1)
- P3R3URF (PIK3R3 upstream open reading frame)
- GALR2 (galanin receptor 2)
- LPL (lipoprotein lipase)
- IRS1 (insulin receptor substrate 1)
- IMPA1 (inositol monophosphatase 1)
- IP6K2 (inositol hexakisphosphate kinase 2)
- LCAT (lecithin-cholesterol acyltransferase)
- P2RY12 (purinergic receptor P2Y12)
- LYN (LYN proto-oncogene, Src family tyrosine kinase)
- PHB2 (prohibitin 2)
- NR1H2 (nuclear receptor subfamily 1 group H member 2)
- PDGFA (platelet derived growth factor subunit A)
- PIGB (phosphatidylinositol glycan anchor biosynthesis class B)
- NR1H3 (nuclear receptor subfamily 1 group H member 3)
- PIGY (phosphatidylinositol glycan anchor biosynthesis class Y)
- INPP1 (inositol polyphosphate-1-phosphatase)
- LIPC (lipase C, hepatic type)
- PGAP3 (post-GPI attachment to proteins phospholipase 3)
- KLF4 (KLF transcription factor 4)
- PIGQ (phosphatidylinositol glycan anchor biosynthesis class Q)
- PIGN (phosphatidylinositol glycan anchor biosynthesis class N)
- IPMK (inositol polyphosphate multikinase)
- PLBD2 (phospholipase B domain containing 2)
- PLCG2 (phospholipase C gamma 2)
- PDGFB (platelet derived growth factor subunit B)
- PIGL (phosphatidylinositol glycan anchor biosynthesis class L)
- HTR2B (5-hydroxytryptamine receptor 2B)
- HACD2 (3-hydroxyacyl-CoA dehydratase 2)
- PDGFRB (platelet derived growth factor receptor beta)
- HTR2C (5-hydroxytryptamine receptor 2C)
- IP6K3 (inositol hexakisphosphate kinase 3)
- PIGM (phosphatidylinositol glycan anchor biosynthesis class M)
- PIK3IP1 (phosphoinositide-3-kinase interacting protein 1)
- ITPKC (inositol-trisphosphate 3-kinase C)
- PLA2G2C (phospholipase A2 group IIC)
- MECP2 (methyl-CpG binding protein 2)
- PLA2G7 (phospholipase A2 group VII)
- MPPE1 (metallophosphoesterase 1)
- PLCG1 (phospholipase C gamma 1)
- HDHD5 (haloacid dehalogenase like hydrolase domain containing 5)
- PLCB1 (phospholipase C beta 1)
- PIGU (phosphatidylinositol glycan anchor biosynthesis class U)
- PIGP (phosphatidylinositol glycan anchor biosynthesis class P)
- PAFAH1B1 (platelet activating factor acetylhydrolase 1b regulatory subunit 1)
- PLCD1 (phospholipase C delta 1)
- PDXP (pyridoxal phosphatase)
- GATA6 (GATA binding protein 6)
- PLCD4 (phospholipase C delta 4)
- LIPG (lipase G, endothelial type)
- NUS1 (NUS1 dehydrodolichyl diphosphate synthase subunit)
- PGP (phosphoglycolate phosphatase)
- INPP5B (inositol polyphosphate-5-phosphatase B)
- PIGS (phosphatidylinositol glycan anchor biosynthesis class S)
- IP6K1 (inositol hexakisphosphate kinase 1)
- GPAA1 (glycosylphosphatidylinositol anchor attachment 1)
- PLCB2 (phospholipase C beta 2)
- PDGFRA (platelet derived growth factor receptor alpha)
- PIGO (phosphatidylinositol glycan anchor biosynthesis class O)
- PIGG (phosphatidylinositol glycan anchor biosynthesis class G (EMM blood group))
- PIGW (phosphatidylinositol glycan anchor biosynthesis class W)
- ITPKB (inositol-trisphosphate 3-kinase B)
- HTR2A (5-hydroxytryptamine receptor 2A)
- PIGT (phosphatidylinositol glycan anchor biosynthesis class T)
- PLEK (pleckstrin)
- PIGC (phosphatidylinositol glycan anchor biosynthesis class C)
- NOD2 (nucleotide binding oligomerization domain containing 2)
- PLA2G12B (phospholipase A2 group XIIB)
- ITPKA (inositol-trisphosphate 3-kinase A)
- INPP5A (inositol polyphosphate-5-phosphatase A)
- PIGF (phosphatidylinositol glycan anchor biosynthesis class F)
- OC90 (otoconin 90)
- HEXB (hexosaminidase subunit beta)

Study: PMC9010535
